microRNA set: negative regulation of autophagy (GO:0010507)
Species: Mus musculus
Database: miEAA, GO Annotations indirect mature

microRNAs (151):
mmu-miR-5107-5p, mmu-miR-290a-5p, mmu-miR-1962, mmu-miR-99b-5p, mmu-miR-93-5p, mmu-miR-466q, mmu-miR-3105-3p, mmu-miR-351-5p, mmu-miR-3971, mmu-miR-155-5p, mmu-miR-182-5p, mmu-miR-466h-5p, mmu-miR-3475-3p, mmu-miR-466p-5p, mmu-miR-3102-3p, mmu-miR-410-3p, mmu-miR-466a-5p, mmu-miR-16-5p, mmu-miR-221-3p, mmu-miR-29a-5p, mmu-miR-339-5p, mmu-miR-19b-3p, mmu-miR-376c-3p, mmu-miR-204-5p, mmu-miR-125b-5p,
mmu-miR-10b-5p, mmu-miR-694, mmu-miR-210-3p, mmu-miR-665-3p, mmu-miR-9-5p, mmu-miR-497a-5p, mmu-miR-29b-3p, mmu-miR-376b-3p, mmu-miR-670-5p, mmu-miR-466n-5p, mmu-miR-466i-5p, mmu-miR-465a-3p, mmu-miR-5127, mmu-miR-181a-5p, mmu-miR-331-3p, mmu-miR-10a-5p, mmu-miR-590-3p, mmu-miR-3089-5p, mmu-miR-503-5p, mmu-miR-17-5p, mmu-miR-297b-3p, mmu-miR-666-3p, mmu-miR-758-3p, mmu-miR-199a-3p, mmu-miR-466f-3p,
mmu-miR-30e-5p, mmu-miR-429-3p, mmu-miR-767, mmu-let-7b-5p, mmu-miR-125a-5p, mmu-miR-683, mmu-miR-301b-3p, mmu-miR-342-5p, mmu-miR-879-5p, mmu-miR-208b-3p, mmu-miR-1251-5p, mmu-miR-466m-5p, mmu-miR-149-5p, mmu-miR-485-5p, mmu-miR-34a-5p, mmu-miR-541-5p, mmu-miR-499-5p, mmu-miR-466o-3p, mmu-miR-690, mmu-miR-329-3p, mmu-miR-3092-3p, mmu-miR-466l-5p, mmu-miR-669d-5p, mmu-miR-761, mmu-miR-3097-5p,
mmu-miR-466e-3p, mmu-miR-3090-3p, mmu-miR-1b-5p, mmu-miR-222-3p, mmu-let-7e-5p, mmu-miR-106b-5p, mmu-miR-370-3p, mmu-miR-195a-5p, mmu-miR-3098-3p, mmu-miR-494-3p, mmu-miR-466a-3p, mmu-miR-188-5p, mmu-miR-362-3p, mmu-miR-142a-5p, mmu-miR-1904, mmu-miR-23a-3p, mmu-miR-124-3p, mmu-miR-150-5p, mmu-miR-129-5p, mmu-miR-101a-3p, mmu-miR-1a-3p, mmu-miR-669m-5p, mmu-miR-1187, mmu-miR-3964, mmu-miR-292a-5p,
mmu-miR-344e-3p, mmu-miR-691, mmu-miR-466d-3p, mmu-miR-693-3p, mmu-miR-425-5p, mmu-miR-342-3p, mmu-miR-15a-5p, mmu-miR-466l-3p, mmu-miR-136-5p, mmu-miR-466m-3p, mmu-miR-1195, mmu-miR-344f-3p, mmu-miR-223-3p, mmu-miR-344d-3p, mmu-miR-106a-5p, mmu-miR-1955-5p, mmu-miR-26a-5p, mmu-miR-29b-1-5p, mmu-miR-466k, mmu-miR-208a-3p, mmu-miR-546, mmu-miR-709, mmu-miR-24-3p, mmu-miR-3106-5p, mmu-miR-20a-5p,
mmu-miR-340-5p, mmu-miR-873a-5p, mmu-miR-1928, mmu-miR-804, mmu-miR-29c-3p, mmu-miR-449a-5p, mmu-miR-3076-3p, mmu-miR-3076-5p, mmu-miR-466e-5p, mmu-miR-706, mmu-miR-532-3p, mmu-miR-1946a, mmu-miR-466d-5p, mmu-miR-466i-3p, mmu-miR-3074-5p, mmu-miR-3471, mmu-miR-3087-3p, mmu-miR-466j, mmu-miR-29a-3p, mmu-miR-465b-3p, mmu-miR-465c-3p, mmu-miR-27a-3p, mmu-miR-484, mmu-miR-7a-5p, mmu-miR-467g,
mmu-miR-214-3p
